microRNA set: positive regulation of neuron differentiation
Species: Homo sapiens
Database: miEAA, miRPathDB GO Biological process mature

microRNAs (23):
hsa-miR-1-3p hsa-miR-125a-5p hsa-miR-126-3p hsa-miR-135a-5p hsa-miR-153-3p hsa-miR-200a-3p hsa-miR-200b-3p hsa-miR-200c-3p hsa-miR-205-5p hsa-miR-21-5p hsa-miR-214-3p hsa-miR-22-3p hsa-miR-29a-3p hsa-miR-29b-3p hsa-miR-29c-3p hsa-miR-34a-5p hsa-miR-34c-5p hsa-miR-429 hsa-miR-4799-5p hsa-miR-6132 hsa-miR-6836-5p hsa-miR-9-5p hsa-miR-96-5p
